Organism: Homo sapiens
Source: miEAA, miRTarBase mature

microRNAs (4):
hsa-miR-92b-3p, hsa-miR-32-5p, hsa-miR-24-3p, hsa-miR-92a-3p

microRNA set: DNAJB12
